Organism: Mus musculus
Source: miEAA, miRTarBase mature

microRNAs (8):
- mmu-miR-200b-3p
- mmu-miR-324-3p
- mmu-miR-335-3p
- mmu-miR-200c-3p
- mmu-miR-200a-3p
- mmu-miR-758-3p
- mmu-miR-141-3p
- mmu-miR-429-3p

microRNA set: Zeb1
